Organism: Homo sapiens
Source: Enrichr library lncHUB lncRNA Co-Expression
Set type: genes whose expression correlates most with the named gene across public RNA-seq samples
Resource: https://amp.pharm.mssm.edu/lnchub/

Genes (100):
- EDIL3 (EGF like and discoidin domains 3)
- COL14A1 (collagen type XIV alpha 1 chain)
- CREB5 (cAMP responsive element binding protein 5)
- MEDAG (mesenteric estrogen dependent adipogenesis)
- HECA (HECA ribonucleoprotein granule regulator)
- TBC1D30 (TBC1 domain family member 30)
- GBGT1 (globoside alpha-1,3-N-acetylgalactosaminyltransferase 1 (FORS blood group))
- EVI2A (ecotropic viral integration site 2A)
- POSTN (periostin)
- OS9 (OS9 endoplasmic reticulum lectin)
- TIMP2 (TIMP metallopeptidase inhibitor 2)
- COL6A2 (collagen type VI alpha 2 chain)
- SCRN1 (secernin 1)
- CCND3 (cyclin D3)
- PLAGL1 (PLAG1 like zinc finger 1)
- ATP23 (ATP23 metallopeptidase and ATP synthase assembly factor homolog)
- PIP4K2C (phosphatidylinositol-5-phosphate 4-kinase type 2 gamma)
- SSC5D (scavenger receptor cysteine rich family member with 5 domains)
- MED20 (mediator complex subunit 20)
- MAFB (MAF bZIP transcription factor B)
- COP1 (COP1 E3 ubiquitin ligase)
- TXLNB (taxilin beta)
- SRPX2 (sushi repeat containing protein X-linked 2)
- MMP23B (matrix metallopeptidase 23B)
- NDUFA5 (NADH:ubiquinone oxidoreductase subunit A5)
- PLAC9 (placenta associated 9)
- SAXO6 (stabilizer of axonemal microtubules 6)
- CALHM5 (calcium homeostasis modulator family member 5)
- CPXM1 (carboxypeptidase X, M14 family member 1)
- CDK4 (cyclin dependent kinase 4)
- FBXO30 (F-box protein 30)
- TMEM244 (transmembrane protein 244)
- ACKR4 (atypical chemokine receptor 4)
- TMEM108 (transmembrane protein 108)
- RND3 (Rho family GTPase 3)
- MYBPC3 (myosin binding protein C3)
- CERCAM (cerebral endothelial cell adhesion molecule)
- LHFPL6 (LHFPL tetraspan subfamily member 6)
- PDGFRL (platelet derived growth factor receptor like)
- ISM1 (isthmin 1)
- IL26 (interleukin 26)
- SF3B5 (splicing factor 3b subunit 5)
- JDP2 (Jun dimerization protein 2)
- RCN3 (reticulocalbin 3)
- EEF1AKMT3 (EEF1A lysine methyltransferase 3)
- B4GALNT1 (beta-1,4-N-acetyl-galactosaminyltransferase 1)
- RAB32 (RAB32, member RAS oncogene family)
- ELAPOR2 (endosome-lysosome associated apoptosis and autophagy regulator family member 2)
- P4HA3 (prolyl 4-hydroxylase subunit alpha 3)
- MARCHF9 (membrane associated ring-CH-type finger 9)
- PRRX1 (paired related homeobox 1)
- P3H1 (prolyl 3-hydroxylase 1)
- FERD3L (Fer3 like bHLH transcription factor)
- BTLA (B and T lymphocyte associated)
- NFIL3 (nuclear factor, interleukin 3 regulated)
- TOMM6 (translocase of outer mitochondrial membrane 6)
- C1QTNF2 (C1q and TNF related 2)
- DYRK2 (dual specificity tyrosine phosphorylation regulated kinase 2)
- FSTL1 (follistatin like 1)
- HHIPL1 (HHIP like 1)
- HSPA12B (heat shock protein family A (Hsp70) member 12B)
- NANOGNB (NANOG neighbor homeobox)
- TWIST1 (twist family bHLH transcription factor 1)
- MMP2 (matrix metallopeptidase 2)
- GRM1 (glutamate metabotropic receptor 1)
- FKBP7 (FKBP prolyl isomerase 7)
- SHOX2 (SHOX homeobox 2)
- CILP2 (cartilage intermediate layer protein 2)
- FMO4 (flavin containing dimethylaniline monoxygenase 4)
- ADGRF2P (adhesion G protein-coupled receptor F2, pseudogene)
- ZNF736 (zinc finger protein 736)
- GDF5-AS1 (GDF5 antisense RNA 1)
- FRS2 (fibroblast growth factor receptor substrate 2)
- LRRC10 (leucine rich repeat containing 10)
- CCDC28A (coiled-coil domain containing 28A)
- FKBP14 (FKBP prolyl isomerase 14)
- FUCA2 (alpha-L-fucosidase 2)
- HIVEP2 (HIVEP zinc finger 2)
- RECK (reversion inducing cysteine rich protein with kazal motifs)
- BSX (brain specific homeobox)
- MDFI (MyoD family inhibitor)
- ASPN (asporin)
- FRS3 (fibroblast growth factor receptor substrate 3)
- MRPS10 (mitochondrial ribosomal protein S10)
- DNAJC5B (DnaJ heat shock protein family (Hsp40) member C5 beta)
- LMX1A (LIM homeobox transcription factor 1 alpha)
- SELE (selectin E)
- LAMA2 (laminin subunit alpha 2)
- VAMP4 (vesicle associated membrane protein 4)
- GORAB (golgin, RAB6 interacting)
- TSPAN31 (tetraspanin 31)
- METTL13 (methyltransferase 13, eEF1A N-terminus and K55)
- EMILIN1 (elastin microfibril interfacer 1)
- ART5 (ADP-ribosyltransferase 5)
- FAM180B (family with sequence similarity 180 member B)
- PTCHD4 (patched domain containing 4)
- SLC26A10P (solute carrier family 26 member 10, pseudogene)
- TPH2 (tryptophan hydroxylase 2)
- P4HA2 (prolyl 4-hydroxylase subunit alpha 2)
- TNFSF11 (TNF superfamily member 11)

Gene list: LINC01479
